Motor Cortex-cluster-PVALB+ CDK20+ Layer 1-2 GABAergic Neuron
Homo sapiens, Enrichr library Azimuth 2023

Set type: marker genes of a cell type
Resource: https://azimuth.hubmapconsortium.org/

Genes (9):
PVALB FGD5 SYTL5 MYO5B CDK20 SYT10 KCNT2 NRP2 NDST4
